# paraventricular nucleus of the hypothalamus, left

Organism: Homo sapiens
Source: Harmonizome dataset Allen Brain Atlas Adult Human Brain Tissue Gene Expression Profiles
Set type: tissue
Association: gene-tissue associations by differential expression of gene across tissues
Measurement: gene expression by microarray

High expression (1640):
OTP, ADGRG2, PTGFR, OXT, BHMT, ZNF331, CPA4, RAMP1, CALY, TMEM263, COPRS, CITED1, SRP19, TFPI2, TRH, LAPTM4A, SIM1, AEN, SMCO4, DNAJB9, ZNF10, ARF4, PTPRG, ELP2, MAPK1IP1L,
HMCN1, SCGN, KLHL15, SAR1A, BTN3A3, TENT5A, FIGN, TMEM196, ANKRD37, HSP90B1, CCNH, CNGA3, SPINT2, BET1, HOXD11, LIPH, B3GNT1, GABRG3, EID2B, N4BP2, EIF3M, PLA2G1B, PCK1, TMEM9, PDCD5,
BABAM2, PGF, TSPAN19, CHMP1B, SNRPF, PAM, AVP, FKBP11, MEST, CAPRIN2, EIF4A3, NPVF, NFKBIZ, ANGPT2, TMED3, PRMT9, SLC25A21, NUCB2, AMMECR1, ANKRD55, SEC11C, RPN1, ACYP1, OSTC, CXXC4,
TRAPPC4, SND1, TSPYL5, NMB, OLFM4, BCAS2, FNDC9, TMEM17, TMEM255B, PSMG1, FUBP1, DAPL1, STRAP, ETNK1, GSPT2, CCND3, USP10, ZDBF2, SDF2L1, CALCR, SLC41A2, MEDAG, CEP83-DT, GOLT1B, SCML4,
SCN3A, GAL, PLXNC1, TMTC3, VEGFA, NDN, SLC22A17, P4HB, CCDC71L, ODAM, KLF16, PHOX2A, TM2D3, CD200, SPMIP8, BTF3L4, MUC3B, NPY2R, SRA1, PTBP3, SPC25, AZI2, C17orf107, DNAJC25-GNG10, SLC1A1,
HGF, CLIC1, STAT5B, SARNP, MAGED1, INS, DDOST, KPNA2, STARD3NL, SKAP1, PLPP5, AIG1, SLC2A3, TRIM27, HAS3, MRPL17, MOV10, STAB1, KCTD10, CYP4X1, CYP1B1, PSMB1, PMAIP1, PLPP4, CRH,
SEC23IP, BUB3, MS4A4A, LOC728392, ORMDL1, SSR4, RADX, TSN, SEC61G, HLA-B, SUCO, UBR1, MANF, NPAS4, INSM2, TRAPPC2B, RBM12B-AS1, TH, FNDC3A, BTN3A2, GOLPH3L, SPIN4, GALR2, SST, POU3F2,
SEC13, LMAN1, DIABLO, CARTPT, YIPF5, PCSK1, GEN1, IKBIP, INO80C, RNASEK, SDC2, CTSC, BLVRA, FOSL2, CD163, PTH2, PDLIM4, FUCA1, PEX39, MORF4L2, OSTM1, NGB, APOBEC3F, EAF1, CRELD2,
PCSK1N, SRBD1, DRAM1, ZNF571, PTPRO, BLCAP, CAAP1, MYL7, LY6K, PSME2, GAA, CD247, EMCN, TRMT112P6, TMEM222, TBC1D8B, WNT5A, LINC00839, ACTA1, MESD, MARVELD1, LOXL1, CCT5, GNL3, ZNF215,
SRP72, HSPA5, CSTF3, KCNJ5, SCGB3A1, RABAC1, BSCL2, GFPT1, CD55, PDIA4, GORASP2, CREBL2, MORN4, CATSPER3, ERLEC1, C11orf96, SUSD1, TXNDC15, PPP1R2, METTL5, UFD1, JAG1, AHI1, GEM, TXNRD3,
UQCC2, RNGTT, RPP40, TMEM126B, POLR1F, KDELR2, PCBD2, LINC01126, LPA, DNAJC10, SPICE1, BEX5, C17orf67, LEPR, EIF4EBP1, MAGEL2, SHFL, RGS2, TMEM114, TSG101, PRR15, LOC388849, ZBTB11-AS1, BCL6B, ECSCR,
FAM114A2, NPB, INTS2, CAPSL, TXNDC9, TBCA, RAD17, PGAP1, LRRC17, LOC150519, SCN9A, ANTXR2, PEMT, MAGED4B, SSBP1, TMED1, C22orf42, ASNSD1, HLA-J, XBP1, PTS, ZCCHC18, NBDY, TMED8, OS9,
MBNL3, NIPSNAP3B, SLC26A11, BLOC1S6, DHRS2, DTD1, NOL7, KBTBD6, CEACAM1, KLHDC10, PLP2, OPRM1, SLC7A4, NAGS, MAGEH1, FMO3, TMEM255A, ZEB1, IGSF1, PSMB4, HSPA13, RND3, GEMIN6, C1QTNF1, RPRM,
MYDGF, SIVA1, ASPG, CYB561, MYH7, CSNK1G3, CBR4, GNAS, ID3, OSTCP2, MMGT1, AIFM2, PHF1, TMEM130, BTN3A1, IFT27, URB1-DT, RNF7, ZNF674, TRPC5, DCAF4, DKK1, UBA6, TAGLN2, HSD17B10,
HMGN4, TAF1A, TMEM107, AKR1C3, SDHAF2, RDH10, GPBAR1, PGR, DDX60L, HEYL, CASD1, CBLN4, MRC1, CFAP91, NECTIN2, MYCBP, NUDT21, ABCB6, CCNC, IL13RA2, TSEN34, HIC1, FHL1, DIRAS3, TUBBP6,
DEPDC4, ACOT9, TCTN2, HMGCLL1, TRDN, UBE2S, IMPACT, SMC6, WDR77, MYC, RCN2, LMAN2L, NRSN1, FAM174A, RBM18, MTRFR, CUL4B, NFU1, WDR36, SPACA9, SLC25A17, OSCP1, DOK5, TCEAL9, LYVE1,
KLHDC8B, DZIP3, ESD, ADH5, ACTL10, EMC7, ZSCAN1, BOD1, GLOD4, ATP1B3, TOR1AIP2, SELENOT, CFAP300, TXNDC17, SIK1, TOR3A, CFI, CDS2, LY6H, HLA-C, HLA-F, ISYNA1, MRPL20, HLA-G, DDAH2,
NBN, TP53BP1, IFI6, FBXL21P, LINC00574, SERPINB6, UFM1, CAMLG, GNG8, GHR, GNG10, ECI2, CFC1, ECEL1, F11R, EBF3, MDK, RBBP8, FRMD3, STT3A, SLC25A14, SNX2, ASL, FMO2, PCYOX1,
PTGER4, CIBAR2, TOR4A, DCUN1D4, ZBTB33, CEBPZ, EFCAB7, POTED, ODAD2, SCN5A, SEC61B, B3GALNT1, FKBP2, MYCT1, ZPR1, USP51, C1orf50, PRKD1, WDR35, CHL1, PIM2, RBAKDN, LOC344382, ARSL, PDIA5,
PYCR1, SLC17A5, ELAPOR1, SCFD1, SAMD11, SIX6, RNF25, CTH, LRRC34, SRP9, RIOK1, SHISA5, NSMCE3, FAM120AOS, SMAD5-AS1, CDK4, TMIE, CCDC86, ITIH2, PSMB2, TCEAL5, WDR6, DPH5, MBLAC2, DRC3,
DUT, KCNT2, CLDN12, FOXD1, UTP11, CFAP251, LUM, RMI1, DNAJC24, HAP1, RCN3, SYT10, TRMT112, LOC375196, CEP43, ADRA1A, SMARCAD1, BHMT2, LRCH2, BAIAP3, PCDH17, DYNC2I2, TUSC3, RSPH4A, BPHL,
JUNB, COPB2, ADGRL4, TSPYL2, ZC3HAV1, CCDC152, DNALI1, DLX2, VAX1, TRO, SIMC1, RAN, EID1, C22orf23, LOC100289361, HSDL1, PPP1R2B, COL25A1, IL18R1, DHX40, IQCH, POLI, ACOX1, G3BP1, DDX25,
NUDT15, CFAP47, PPIB, HLA-K, IFT81, SSR1, CDCA7, NANS, NUB1, RD3, POTEI, SLITRK6, JRKL, PTP4A1, ATG9B, FAIM, SSB, NSUN6, ARHGAP36, EIF4E, TMEM208, PPIL1, COL3A1, PITHD1, TPST1,
ARL1, PACRG, OR7G1, CFAP90, BEX4, NR5A2, EFHC2, OGFOD3, HAX1, FAM133A, POFUT2, LOC100272217, PLD3, ZCCHC12, WDR19, CYP24A1, APOBEC3G, CXCL2, ATOX1, DRC12, NDUFC2, METAP2, C16orf82, IQCK, SMARCA1,
DARS1, RGS22, SLC7A1, AK7, ALG1, NHLH1, ODF2L, TNFRSF10C, FBXO6, CADM1, FARSB, EIF4A1P6, SUMF1, NDUFAF2, MRPL57, HYAL2, HLA-H, TMEM67, KCNB2, AGPAT2, GLB1L, TRPC1, SHISAL2A, WDR48, NEXMIF,
RSPH9, CD274, TCEAL3, YME1L1, NUDT7, MRPS26, SCAPER, EIF4A1, VWA5A, CYB5D2, HCRT, ZDHHC15, MEAF6, GABRB1, ZNF735, CFAP36, RANGRF, CHPF2, EIF1B, WBP4, HACD3, PEX19, XIAP, CD320, CCDC181,
C5orf15, MRPL13, SYT4, DNAH14, LOC100132147, CYP4Z1, VCL, MRPS6, ODAD4, TXLNG, NAMPT, CYTL1, GPRASP2, SLC25A39, IFT70A, SLIT3, GALNT16, PCNX4, MIA3, TLE6, UBAP1L, CDK7, CACNA2D1, PPM1N, ATP5IF1,
PELO, C14orf119, MCFD2, CETN2, MAFF, NXF5, NPHP1, COX7A2L, PSENEN, HES5, PIH1D2, CDC25A, TTC27, PODXL2, PCBD1, TEX9, UNC119B, ARFIP1, KDELR1, SLC5A3, IZUMO2, SPCS3, SAXO6, BPGM, TMED10,
SPIN2A, MGST2, SIL1, CCDC90B, PARVA, KLHL12, NXF2, LOC646517, GNG11, OSTCP1, CD34, JKAMP, AKIRIN1, HM13, DMRTC1, NAP1L5, DEUP1, HSF2, ZBED10P, TMEM40, HENMT1, PABPC4L, KYNU, TANK, DDX24,
UBE2N, AK8, MED12L, FZD5, UST, ELMOD2, KATNAL1, LIG1, VPS28, VAT1L, LOC79160, SPA17, DCN, B4GALT7, PEG3, NUDT10, VWCE, SEC63, MS4A7, AKR1C1, LAMTOR2, SPRYD4, TMEM45A, DNAAF4, GET1,
LOC100049716, ABHD10, GOLM1, COPG2, EIF2B2, TTC5, TEX26, DERL3, CISD2, H4C16, HADH, PBDC1, FGFBP3, AP3M1, PRRG4, SLC22A4, SELENOM, UCP2, GSTM3, ODAPH, TERF2IP, PTPN12, PLSCR1, RNF128, TSPAN33,
EIF2AK2, OPN1SW, HYOU1, NUDT11, KLHL35, HLA-A, LIN7B, TRIM61, CLEC2B, EPCAM, LRRIQ1, RWDD2A, MAGED2, LOC646903, DERL2, PNPLA4, MIR22HG, PLD6, ERO1B, TUBB, CRADD, LOC644662, CCDC28A, ALKAL2, SNX16,
DLK1, AIRE, ERAS, TEKT2, PTPRN2, AKAP14, TFG, ZMYND10, GHDC, IMPDH2, CYP2U1, CLEC1A, NHLH2, ANXA7, DRC2, RABIF, CYTOR, ERO1A, CTSZ, CETP, TTC9C, PRKX, COX16, DERL1, GHRH,
IFT140, PSMB10, CCDC74B, ZNF593, JMJD1C-AS1, TMEM220, ATP6V1A, LOC283788, MORN5, GPX1P1, PINLYP, PDIA3P1, SSR4P1, STAT5A, NSUN7, PMCH, ZC3HAV1L, TMF1, NANOS1, FAIM2, CALCB, HGSNAT, MSH5, CCRL2, NECAP1,
BOLA1, RBM45, PABPC1L2A, LYRM2, FRG1, MPHOSPH6, MPHOSPH10, ZNF529, SLC25A1, CFAP43, CCDC74A, CD151, CLDN5, CYP4Z2P, PNPLA8, EMC1, SPRYD7, HSPB1, EFCC1, FNDC10, NOPCHAP1, CD27, CCNA1, SLC50A1, DNAJC19,
SLC38A5, RSPH1, SNU13, TMX3, CEP20, A2ML1, NEBL-AS1, MORN2, TET2, NDST4, SYTL5, VGLL3, SAMD15, SGSM1, CMKLR2, ARPC3, ROR2, CC2D2A, RTL9, NIPSNAP2, DRG2, RAB1A, NAGK, INPP5D, GRPR,
ZDHHC12, SGSH, ACHE, THNSL2, TMCO1, HLA-E, AP3S2, RTP5, P4HA2, ZNF667, SLC39A6, SPIN2B, SLC52A3, IQGAP2, WNT4, FBXO42, AKIP1, RNF139, SPR, F2RL2, VPS33A, B3GNT2, AP1S2, EIF4A1P4, MLEC,
HTRA3, TUFT1, TSPAN3, C11orf71, PLSCR4, PCMTD2, MYO7A, DOCK11, PPP1R42, UBXN8, P3H2, SAYSD1, C6orf52, B3GNT8, DNASE1L1, ID4, LOC728673, CFAP20DC, TMEM42, ZCCHC17, PUM1, SLC5A4, MLNR, SLC36A4, KLHL41,
TIPARP, RAB11FIP1, DLEC1, CCDC174, SRP54, WDR3, COLEC12, GLB1L2, IQUB, DZANK1, GHSR, CD36, LAMC3, GPR152, CFAP69, FAM91A1, INSYN2A, SLC49A4, QPCT, CCDC30, CITED4, RFK, SAMD13, ERICH6, EEF1AKMT1,
RB1, OPRK1, DHX58, FAM169A, PPIL4, MFSD1, FGF13, OGN, GABARAP, LGALS7B, BTG3, COMTD1, TCTN1, CSN1S1, MFSD2A, COL1A2, CHUK, ECE2, CHST8, CCR10, AVEN, CFAP206, SBDS, FANK1, ARSD,
PSMD14, CFAP119, SERPING1, TESMIN, ZNF569, PTPRU, CCNK, DRC1, RPN2, ACE, CD58, GRN, FOS, LINC-PINT, STAT4, GLT8D1, SCN7A, BET1L, COPZ1, MAGEE2, ZNF275, MRPL32, PEG10, TRIP13, MYADM,
NAA35, FKBP9, CCDC169, IFT43, ESYT2, S100A4, MRPS11, BEND4, MAP7D3, TEAD1, STX18, MDFIC, CMC1, ABRAXAS2, NID1, CSRP2, APOLD1, CMSS1, GSTM2, TUBB1, PENK, TMEM41A, NCBP2, CCDC191, SRGN,
VBP1, AHCY, ADPRH, PTGER1, PCSK4, LOC400750, CCDC32, TMEM106B, LOC100129361, HMGN5, RARS1, DMGDH, FBXL13, FAM117B, STK32B, DUSP26, CREM, PARM1, SEC23A, CPAMD8, GARIN1B, USP18, IFRD1, IGF2R, CKLF,
PSMA6, GPC4, MIR137HG, TMEM31, KIAA0586, OCRL, SAT1, POP5, HLA-DPA1, SFRP4, RSL24D1, FBLN5, GSTP1, PLAA, BCL2L10, C11orf16, MMUT, IL3RA, WLS, GSC2, LOC100289060, ESAM, SCG2, PTH2R, E2F5,
TMX4, GTPBP8, DCDC1, TXNL4A, SNRPD2P1, REEP1, ATP6V0E2-AS1, ZNF280A, PTGER3, AP5M1, PHB1, NID2, CALHM6, SHC2, ATP6V1G1, SOHLH2, CCPG1, LOC100128164, PSEN2, ATF3, GPRASP1, RXYLT1, TTC8, GBP3, TMEM91,
SARAF, RRAGA, GTF2B, FABP5, PTGR1, LINC00339, RAMAC, PABPC1L2B, ABCF3, SNX4, NRARP, MALL, AFAP1L1, SLC25A21-AS1, CHID1, GXYLT1, OGFOD1, SRPRB, SEC24A, CYYR1, ATP10D, MS4A6A, SPEF2, SOX1, RBM3,
SUGT1, SNX7, SCP2, PAPOLA, GSAP, CHODL, FGF21, ASPN, SCARF2, NEIL2, CFAP126, AKR7A2, RPLP0, SPATA24, ATP7A, PRDM12, ZNF280B, RCN1, DGKK, EDNRA, CRYZ, PDCD4-AS1, MPZL1, GPC3, SRY,
CFAP97, TMEM35A, NPY5R, TCEAL6, POGLUT1, SMIM14, SLC30A5, QNG1, ZNF33B, EFCAB12, DLX1, SRPX2, NUP62CL, ELAC1, FOXJ1, APLNR, BMPR1A, G3BP2, SPTLC1, MGAT4C, TOB1, PEX3, CDC16, HERPUD1, CCL28,
CFAP210, SLC25A36, CAV1, ELL2, NOSTRIN, HES4, PIERCE1, TMEM248, EFHC1, PRELID3B, TIMM10B, EEF1E1, GALNT3, TXNL1, PDIA3, LCMT2, LOC124685, MYO1B, BRINP3, DPP7, NR4A1, DYRK3, CENPS, CNOT7, DOLK,
LMAN2, PBX4, PLK3, NPAT, EIF3J-DT, PPAT, ZNRD2, SPCS1, GGT5, HIF1A, C5AR1, TCEAL7, PAPOLG, MRPL40, PFDN4, SLC5A12, ASAH1, CD93, HLA-L, GPR176, SCOC, TXNDC5, ABCC4, TXNRD1, TXNDC12,
SSR2, PPID, ZNF614, ZMYM1, CLTRN, SELENOF, GRM7, ZNF512, GADD45B, BCL3, ANKRD7, ARHGAP18, CENPO, BORCS8, ZFP90, MLLT1, LSM7, VPS4B, TLX3, SPATA4, DNAI4, SMAD2, CYSTM1, FGD5, SIAH1,
GALT, PSMD10, COPB1, CLGN, ZC2HC1C, ECHDC3, NKAP, BAALC-AS2, TCEAL1, EFNB1, TGFBI, CCT8, DDX60, EFL1, MTHFD2, DAP3, NOP10, TIGD1, ELAVL4, NEK4, ARHGAP27P1, TM9SF1, ITM2C, SCPEP1, NELFE,
MFAP4, PTOV1, GPR68, GPR180, ADAMTS9, SCYL2, IRAK3, ZFAND6, NR4A3, BUD23, ISCA2, SLC16A8, CNPY2, ALG2, FABP5P3, ID1, OR7E91P, ARL5B, TTC19, CPED1, RPL23, SMIM11, NKRF, ANTXR1, ASH1L-AS1,
CDKN3, SDHAF4, CCDC186, SERPINB1, TMEM150A, COX6B2, MCUB, ZNF114, RNF149, ATP6V0E1, UFC1, ABCB1, NEDD4, ADRA1B, RNMT, KCNE4, EPS8L1, FAM229B, THSD4, GPX7, CFAP70, PODNL1, CCL2, SCAND1, RPAP3,
GCH1, BMPR2, NABP1, CPNE3, TASOR2, EOGT, KLHL6, ADCY3, FANCL, LORICRIN, DPY30, IFIT5, NTSR1, SAMD9, SLC30A9, PIWIL2, SAXO4, NRN1L, TM9SF4, VCP, ACSL5, CEP41, PJA1, CTXN2, PTDSS1,
ZNF804A, MIF, TPPP3, PEX11A, GPR19, MBOAT7, OCIAD1, MRPL30, CCT6A, JAG2, AKR1C4, EIF1AY, FNDC3B, FXYD5, NFIL3, DLL3, NDUFA11, NPPB, FBXO8, CD63, SPAG16, OXTR, SWI5, NPNT, TSLIG1,
MPEG1, VDR, SERHL, COX7C, SBDSP1, FAAP20, PPP2R5E, DGUOK, RIGI, MAEA, TAF10, LRRC9, CEP290, PLXNA3, UBFD1, S100A3, TAF9B, GORAB, SEC11A, RESP18, NRP2, ACOT12, ME1, ITGB3, SCCPDH,
CT45A1, LLPH, AP5S1, MAP3K8, FGF14-AS2, B2M, PSMB8, CMKLR1, ZBED8L, STX11, TDRP, C4A, GNG12, OR1E2, PTP4A3, AP3M2, DAAM1, TEX264, PRDX4, TRIM58, SKIC8, NPM1P39, MALSU1, CAVIN2, GRIN3B,
ASB9, FOXP2, MTREX, WASHC3, PON3, ACTR10, SPINK8, RNASE6, UBE2Q2P1, BEX1, MINAR2, PRKY, SNAPC1, TMEM267, FAM114A1, PARP12, DNAI7, EIF2AK3, PBRM1, LOC389705, DYNC1LI1, MCC, CDC37L1, FAM174B, SLC16A6,
RRN3, MAMLD1, VSIG2, WDR54, RIIAD1, ATOH7, EMP1, ADAMTS7, CMPK1, DYNC2H1, MSRB2, EBPL, POLR2L, PROS1, MTMR11, CMAS, GZMA, RPA3, CFAP298, IFT56, SCARNA17, TMED7, TMEM164, CIMIP6, EXOC2,
TDRD12, ARID4A, HTATSF1, PARN, ARL6IP5, SCAMP1, YBX3, CLNS1A, NDUFB8, PDZD11, N4BP1, CASP5, CEPT1, PLEKHA3, TMED2, SMIM30, GOLGA2, RAB2B, FBXO22, TMEM41B, ACTR1A, IFT74, CD1B, ZNF449, RGS1,
RAE1, ANKRD54, SENP6, NUDT17, NRP1, ZNF568, GBP2, NNAT, ADK, CDKL4, RNF217, TRIM22, DOCK6, NME1, NOL3, VAT1, UTS2, PAIP1, BBS4, RCBTB2, SNRPD3, SFXN1, WNK3, TIMM10, SLC16A4,
RRAS2, TBC1D10A, OSGIN2, PTPRN, THEM6, TUBB4B, BLOC1S2, ASIC2, TCTA, JPT1, BORCS7, UMPS, NAP1L6P, SPAG4, STAT1, CETN3, FGF2, PGRMC2, PNPLA6, ALG14, C10orf88, PWP1, EIF1AD, ISCA1, VMA21,
PSME1, SRP14, GON7, RTL8C, HSPH1, RWDD4, ASCC3, RAB9B, CSRNP1, CCDC126, ZFR2, C1D, CD48, IMMP2L, E2F6, PAK1IP1, CMTR2, OR5M9, SLC6A15, MYL3, SLCO2B1, LRRC61, CCNDBP1, EEF2KMT, ARMCX1,
GPX1, IL21R, KRT4, TM4SF1, EMG1, GPX3, CAPNS1, SLC25A24, SLC2A1, GABRG1, RRAGB, CELF6, AGRP, CDRT4, ARG2, NDFIP1, ITGA3, DCUN1D5, FOXF1, TCN2, C3orf38, FAH, LRP8, FAM76A, STAR,
BOD1L2, DCAKD, INSIG2, TRIM21, SPRR2G, KCNE2, RGS16, PPP1R3G, TP53I3, VEGFB, SEC31A, DLX6, CRLF3, TNFRSF19, TCAF1
